GO term: histone H4K20 methyltransferase activity
Species: Aspergillus nidulans FGSC A4
Database: Gene Ontology annotations
Description: Catalysis of the reaction: S-adenosyl-L-methionine + histone H4 L-lysine (position 20) = S-adenosyl-L-homocysteine + histone H4 N6-methyl-L-lysine (position 20). This reaction is the addition of a methyl group to the lysine residue at position 20 of the histone H4 protein.
Identifier: GO:0042799
Synonyms: histone H4 lysine 20-specific methyltransferase activity; histone H4K20 methylation; histone lysine N-methyltransferase activity (H4-K20 specific); histone methylase activity (H4-K20 specific); histone methyltransferase activity (H4-K20 specific); histone-H4K20 methyltransferase activity
Parent terms: is a protein-lysine N-methyltransferase activity; is a histone H4 methyltransferase activity
Child terms with annotated genes: histone H4K20 trimethyltransferase activity (1)
Aspect: molecular function
Evidence codes: IBA biological aspect of ancestor; IEA electronic annotation

Genes annotated directly (1):
- set9: enables, IBA; IEA
